Organism: Homo sapiens
Source: Enrichr library Rummagene transcription factors
Set type: gene sets mined from supplementary tables of open-access papers
Resource: https://rummagene.com/

Genes (45):
- CEBPB (CCAAT enhancer binding protein beta)
- TFDP3 (transcription factor Dp family member 3)
- NANOGP1 (Nanog homeobox pseudogene 1)
- JUND (JunD proto-oncogene, AP-1 transcription factor subunit)
- GLI3 (GLI family zinc finger 3)
- POU5F1B (POU class 5 homeobox 1B)
- POU2F2 (POU class 2 homeobox 2)
- ESRRA (estrogen related receptor alpha)
- TAL1 (TAL bHLH transcription factor 1, erythroid differentiation factor)
- KLF5 (KLF transcription factor 5)
- STAT1 (signal transducer and activator of transcription 1)
- NFKB1 (nuclear factor kappa B subunit 1)
- FOSL1 (FOS like 1, AP-1 transcription factor subunit)
- FOXA1 (forkhead box A1)
- JUNB (JunB proto-oncogene, AP-1 transcription factor subunit)
- ATF2 (activating transcription factor 2)
- FOXM1 (forkhead box M1)
- STAT2 (signal transducer and activator of transcription 2)
- MYBL2 (MYB proto-oncogene like 2)
- ZEB1 (zinc finger E-box binding homeobox 1)
- THAP1 (THAP domain containing 1)
- POU5F1 (POU class 5 homeobox 1)
- HNF4A (hepatocyte nuclear factor 4 alpha)
- E2F4 (E2F transcription factor 4)
- IRF1 (interferon regulatory factor 1)
- TAF1L (TATA-box binding protein associated factor 1 like)
- YY1 (YY1 transcription factor)
- E2F1 (E2F transcription factor 1)
- STAT5A (signal transducer and activator of transcription 5A)
- SRF (serum response factor)
- TAF1 (TATA-box binding protein associated factor 1)
- GABPA (GA binding protein transcription factor subunit alpha)
- NANOG (Nanog homeobox)
- SIX5 (SIX homeobox 5)
- SPI1 (Spi-1 proto-oncogene)
- STAT3 (signal transducer and activator of transcription 3)
- TFDP1 (transcription factor Dp-1)
- ESR1 (estrogen receptor 1)
- NANOGP8 (Nanog homeobox retrogene P8)
- BATF (basic leucine zipper ATF-like transcription factor)
- TCF12 (transcription factor 12)
- E2F7 (E2F transcription factor 7)
- PAX5 (paired box 5)
- NFE2L2 (NFE2 like bZIP transcription factor 2)
- TP53 (tumor protein p53)

Gene list: PMC4642938-pcbi.1004590.s029.xlsx-Sheet1-PRIME Score Threshold For Each Model Based On Insertion Generating TAL1 Enhancer In MOLT-3 Cell Line TAL1
Study: PMC4642938
